ribosomal large subunit export from nucleus
Candida albicans SC5314, Gene Ontology annotations

The directed movement of a ribosomal large subunit from the nucleus into the cytoplasm.

Identifier: GO:0000055
Synonyms: ribosomal large subunit export from cell nucleus; ribosomal large subunit export out of nucleus; ribosomal large subunit transport from nucleus to cytoplasm; ribosomal large subunit-nucleus export
Parent terms: is a ribosomal subunit export from nucleus
Aspect: biological process
Evidence codes: IBA biological aspect of ancestor; ISS sequence or structural similarity

Genes annotated directly (1):
- MTR2 (Mtr2p): acts upstream of or within, ISS PMID:14504280

Genes annotated directly: involved in, IBA (5):
- NMD3 (ribosome-binding protein)
- CRM1 (exportin)
- NUP82 (linker nucleoporin)
- SDA1 (Sda1p)
- ECM1 (Ecm1p)
